Phenotype: chemical compound accumulation: decreased (dATP)
Species: Saccharomyces cerevisiae S288C
Database: Saccharomyces Genome Database phenotype annotations
Parent terms: is a chemical compound accumulation: decreased

Genes whose perturbation gives this phenotype (1):
- VTC4 (Vtc4p): null, classical genetics, alpha-factor block release, abrupt increase in dNTPs observed in wt cells during G1/S phase is absent in the null PMID:27072996
